C8orf34 (Homo sapiens): relations recorded in curated interaction databases

C8orf34 interacts with AKAP7 (BioGRID) [PMID 32296183]; ASB7 (IntAct/BioGRID) [PMID 26186194, 28514442, 33961781]; CNDP2 (IntAct/BioGRID) [PMID 28514442, 33961781]; MCM7 (BioGRID) [PMID 25416956]; MCRS1 (BioGRID) [PMID 32296183]; MTUS2 (BioGRID) [PMID 25416956, 32296183]; S100P (BioGRID) [PMID 33961781]; TCEANC (BioGRID) [PMID 32296183]; UBC (BioGRID) [PMID 23314748]; UTP14C (BioGRID) [PMID 32296183]; ZNF319 (BioGRID) [PMID 32296183]; ZNF655 (BioGRID) [PMID 32296183].